Organism: Homo sapiens
Source: MSigDB 2026.2.Hs, GO biological process

Members (5):
- APELA (apelin receptor early endogenous ligand)
- CER1 (cerberus 1, DAN family BMP antagonist)
- CRB2 (crumbs cell polarity complex component 2)
- GPC3 (glypican 3)
- MEGF8 (multiple EGF like domains 8)

Gene list: GOBP_CELL_MIGRATION_INVOLVED_IN_GASTRULATION
cell migration involved in gastrulation
Exact source: GO:0042074
